# Hopx (HOP homeobox)

Organism: Mus musculus
Source: TFLink, small- and large-scale evidence

Targets (5):
- Clec1a (C-type lectin domain family 1, member a)
- Lgals7 (lectin, galactose binding, soluble 7)
- Or4d10b (olfactory receptor family 4 subfamily D member 10B)
- Plekhs1 (pleckstrin homology domain containing S1)
- Yap1 (yes-associated protein 1)
